Organism: Canis lupus familiaris
Source: Gene Ontology annotations
Aspect: biological process
Evidence codes: IEA electronic annotation

Genes annotated directly (1):
- NR1D1 (nuclear receptor subfamily 1 group D member 1): involved in, IEA

Further genes annotated to more specific terms (7):
ADA, ADRB1, GHRL, HCRTR2, NLGN1, PER3, PTGDS

GO term: regulation of circadian sleep/wake cycle
Any process that modulates the frequency, rate or extent of the circadian sleep/wake cycle.
Identifier: GO:0042749
Parent terms: is a regulation of circadian rhythm; is a regulation of behavior
Regulates: regulates circadian sleep/wake cycle
Child terms with annotated genes: regulation of circadian sleep/wake cycle, wakefulness (2); regulation of circadian sleep/wake cycle, sleep (5)
